# regulation of tube size, open tracheal system (GO:0035151)

Organism: Drosophila melanogaster
Source: FlyEnrichr library GO Biological Process 2018
Set type: genes annotated to a Gene Ontology biological process

Genes (46):
- Atpalpha (Na pump alpha subunit)
- chico (chico)
- dsh (dishevelled)
- cold (coiled)
- bark (bark beetle)
- nrv2 (nervana 2)
- ft (fat)
- Gasp (gasp)
- obst-A (obstructor-A)
- Sec24CD (Secretory 24CD)
- crok (crooked)
- grh (grainy head)
- kni (knirps)
- sinu (sinuous)
- ds (dachsous)
- verm (vermiform)
- Mmp1 (Matrix metalloproteinase 1)
- sqh (spaghetti squash)
- Lac (Lachesin)
- fj (four-jointed)
- kkv (krotzkopf verkehrt)
- knk (knickkopf)
- cora (coracle)
- pck (pickel)
- ttk (tramtrack)
- mmy (mummy)
- Nrg (Neuroglian)
- vari (varicose)
- Rho1 (Rho1)
- stan (starry night)
- pasi2 (pasiflora 2)
- sano (serrano)
- fz (frizzled)
- crim (crimpled)
- serp (serpentine)
- Nrx-IV (Neurexin IV)
- knrl (knirps-like)
- Gli (Gliotactin)
- Fas2 (Fasciclin 2)
- zip (zipper)
- conv (convoluted)
- pasi1 (pasiflora 1)
- Chc (Clathrin heavy chain)
- kune (kune-kune)
- Mcr (Macroglobulin complement-related)
- wus (wurst)
